Long-term potentiation
Homo sapiens, miEAA, miRPathDB KEGG mature

microRNAs (24):
hsa-miR-126-3p, hsa-miR-1268a, hsa-miR-1268b, hsa-miR-143-3p, hsa-miR-145-5p, hsa-miR-181a-5p, hsa-miR-1911-5p, hsa-miR-196b-5p, hsa-miR-19a-3p, hsa-miR-204-5p, hsa-miR-211-5p, hsa-miR-23b-3p, hsa-miR-3142, hsa-miR-3148, hsa-miR-494-3p, hsa-miR-518b, hsa-miR-518f-3p, hsa-miR-520g-5p, hsa-miR-543, hsa-miR-550a-3p, hsa-miR-585-3p, hsa-miR-642b-5p, hsa-miR-6867-5p, hsa-miR-9-3p
